Gene list: GOBP_DTMP_BIOSYNTHETIC_PROCESS
Species: Mus musculus
Database: MSigDB 2026.2.Mm, GO biological process
Description: dTMP biosynthetic process
Exact source: GO:0006231

Members (10):
- Dctd (dCMP deaminase)
- Dut (deoxyuridine triphosphatase)
- Nme1 (NME/NM23 nucleoside diphosphate kinase 1)
- Nme2 (NME/NM23 nucleoside diphosphate kinase 2)
- Nme3 (NME/NM23 nucleoside diphosphate kinase 3)
- Rrm1 (ribonucleotide reductase M1)
- Rrm2 (ribonucleotide reductase M2)
- Shmt1 (serine hydroxymethyltransferase 1 (soluble))
- Tk1 (thymidine kinase 1)
- Tyms (thymidylate synthase)
